# S-methyl-5-thioribose-1-phosphate isomerase activity

Organism: Candida albicans SC5314
Source: Gene Ontology annotations
Aspect: molecular function
Evidence codes: IBA biological aspect of ancestor

Catalysis of the reaction: S-methyl-5-thio-alpha-D-ribose 1-phosphate = S-methyl-5-thio-D-ribulose 1-phosphate.

Genes annotated directly (1):
- CAALFM_C201160WA (S-methyl-5-thioribose-1-phosphate isomerase): enables, IBA

Identifier: GO:0046523
Synonyms: 5-methylthioribose-1-phosphate isomerase activity
Parent terms: is a intramolecular oxidoreductase activity, interconverting aldoses and ketoses
